# brain segmentation

Organism: Danio rerio
Source: ZFIN single-gene phenotypes, by affected structure or process
Aspect: biological process

Division of the brain into a series of semi-repetitive parts or segments.

Genes whose perturbation gives this phenotype (4):
- ctcf (CCCTC-binding factor (zinc finger protein)): (decreased process quality) WT + MO3-ctcf ZDB-PUB-180504-13; (decreased process quality) WT + MO4-ctcf ZDB-PUB-180504-13
- kars1 (lysyl-tRNA synthetase 1): (disrupted) kars1<omf1/omf1> (NHGRI-1) ZDB-PUB-210629-14
- pknox1.1 (pbx/knotted 1 homeobox 1.1): (disrupted) WT + MO2-pknox1.1 ZDB-PUB-040109-2
- rps19 (ribosomal protein S19): (disrupted) WT + MO1-rps19 ZDB-PUB-080728-15

Identifier: GO:0035284
Parent terms: is a segmentation; part of brain development; part of central nervous system segmentation
